GO term: negative regulation of monoatomic ion transport
Species: Bos taurus
Database: Gene Ontology annotations
Description: Any process that stops, prevents, or reduces the frequency, rate or extent of the directed movement of charged atoms or small charged molecules into, out of or within a cell, or between cells, by means of some agent such as a transporter or pore.
Identifier: GO:0043271
Synonyms: down regulation of ion transport; down-regulation of ion transport; downregulation of ion transport
Parent terms: is a regulation of monoatomic ion transport; is a negative regulation of transport
Regulates: negatively regulates monoatomic ion transport
Child terms with annotated genes: negative regulation of sodium ion transport (5); negative regulation of serotonin secretion (1); negative regulation of monoatomic ion transmembrane transport (18); negative regulation of potassium ion transport (7); negative regulation of calcium ion transport (11); negative regulation of zinc ion transport (1)
Aspect: biological process
Evidence codes: IEA electronic annotation

Genes annotated directly (1):
- NOS1 (nitric oxide synthase 1): involved in, IEA

Further genes annotated to more specific terms (23):
A0AAA9TJD5 ACTN2 CALM2 CBARP COMMD1 EPO FKBP1A FKBP1B HTR1B IGF1 INPP5K KCNH2 KCNRG MCUB MMP9 NEDD4 NEDD4L OSR1 PACSIN3 PLN PTK2B SLC30A1 UCP2
